Organism: Homo sapiens
Source: Enrichr library Rummagene signatures
Set type: gene sets mined from supplementary tables of open-access papers
Resource: https://rummagene.com/

Labelled down (247):
MSR1, MARS2, HNRNPD, CAMK2D, PFKFB2, CD46, SCAND1, ZNF484, KCNMA1, MSL3, CLDN14, TMEM39A, IGFBP3, SMYD3, PBX1, RPRD2, HOPX, CTNNAL1, TCHP, ALG10B, KCNK2, NACA, FHOD3, ABHD12, AUTS2,
MAPK13, THBS1, ADRA2A, NT5DC3, MTERF1, DCTN6, UGP2, SCIN, LPGAT1, NECAB1, NDRG1, SMYD2, MTARC1, MINDY1, RBM18, ADGRL2, YAE1, DDX55, SORL1, LRRC49, FECH, MBOAT2, ASAP1, NKX3-1, EXOC2,
SRPK1, MATR3, LGALS8, CHST15, ALCAM, EPDR1, SLC60A1, TOR1AIP2, AKAP12, CEP57, HK1, SENP6, CTSO, NEDD1, ZCCHC17, SINHCAF, TOM1L1, PRKAG2, KRT19, ACSL3, VGF, RNF220, NELFCD, POLL, RPAP3,
PXYLP1, TNFSF4, LAMP3, ARFGEF2, LARP6, RTN1, HMGCS2, ZBTB10, MMAB, NEDD4L, SLFN13, ACACB, ELF5, RASSF5, PFKP, CLMN, PLEKHA2, DLD, VPS37D, PREX2, HACD2, NR3C2, NUDT7, EPHA3, TNS3,
TBL1XR1, RHOU, CMTM7, CRACD, NID1, DGKG, SOCS2, PEX3, PHF21A, S100A6, PACSIN2, TAF1A, TRIM24, UACA, DLG2, MYH15, ZFP36L1, ZNF268, JDP2, BLM, DDC, MEX3C, TFB1M, SLC6A15, SPOCK1,
SLC25A37, NPY, BAIAP2L1, EEF2K, SYBU, ABCB10, GCNT1, SLC38A4, RFWD3, IGF1, SNX4, TRAK1, TOB1, DTNBP1, EBPL, ROBO1, XPR1, DIABLO, FAM110B, ID4, FAM178B, MSI1, SLC45A3, XPO1, MATN2,
DHX36, PTK2B, PDE6B, NSD3, ELAC2, SKA1, ICA1, PYCR2, ERP27, INPP4B, FAM174B, DUT, SLFN11, MINDY4, EML1, TRERF1, CTH, IER5, NPHS2, VAV3, MRPL19, UBE2H, GRAMD1C, ABCA1, FOXO3,
FBXO28, ETNK1, BCAR3, NTS, DUSP23, HNF4G, PIP4P2, EDARADD, LYSMD2, FAM20B, RGS20, FRMD4A, RGS2, MAP2K6, NECTIN4, SELENBP1, MDFIC, NAMPT, OSBPL10, SRD5A3, SLC17A4, GTF3C4, CCT6B, MAF, IRX3,
GRHL2, PPTC7, DUSP10, RAB11FIP2, PTGER4, TSEN15, RETREG1, MTHFS, SMAD3, ZNF385A, WWP2, MCM2, GABRB3, CHODL, NLGN1, WNT10B, FAM81A, ZNF618, RPL32, NPR3, NMNAT3, ADPGK, PDCL3, ADRB2, DCTD,
SH3PXD2A, ZC3H15, PUS1, WWC1, LYSMD1, ZNF777, FOXC1, CHAC2, MAFB, ARHGEF2, LRMDA, GOLGB1, CEBPD, GOLGA4, RNF20, CRBN, JPH1, CD47, FSCN1, PRIM2, ALG10, ARL4A

Set: PMC5444746-oncotarget-08-30328-s002.xlsx-SI02 Gene Symbols-260 ChIP-Seq H3K9me1 2 AR Differential Down Regulation Upon KDM3A Or AR Knockdown
Study: PMC5444746
